microRNA set: growth cone filopodium (GO:1990812)
Species: Homo sapiens
Database: miEAA, GO Annotations indirect mature

microRNAs (6):
- hsa-miR-101-3p
- hsa-miR-129-5p
- hsa-miR-130b-3p
- hsa-miR-21-5p
- hsa-miR-221-3p
- hsa-miR-374a-5p
